# ligamentous ossification

Organism: Mus musculus
Source: Gene Ontology annotations
Aspect: biological process
Evidence codes: IGI genetic interaction; IMP mutant phenotype

Ossification wherein bone tissue forms within ligamentous tissue.

Genes annotated directly (2):
- Enpp1 (ectonucleotide pyrophosphatase/phosphodiesterase 1): involved in, IMP (occurs in spinal cord) PMID:21935678; IMP PMID:22927960; IMP PMID:24770645; IMP (occurs in knee joint) PMID:25260930; 2 more
- Runx2 (runt related transcription factor 2): involved in, IGI with Enpp1 PMID:22927960; IGI with Runx2 PMID:22927960

Identifier: GO:0036076
Parent terms: is a ossification
